Organism: Sus scrofa
Source: Gene Ontology annotations
Aspect: molecular function
Evidence codes: IBA biological aspect of ancestor; IEA electronic annotation

Genes annotated directly (1):
- ECH1 (enoyl-CoA hydratase 1): enables, IEA; IBA

GO term: delta(3,5)-delta(2,4)-dienoyl-CoA isomerase activity
Catalysis of the reaction: a (3E,5Z)-dienoyl-CoA = a (2E,4E)-(5,6-saturated)-dienoyl-CoA.
Identifier: GO:0051750
Synonyms: delta(3,5),delta(2,4)-dienoyl-coenzyme A isomerase activity; delta3,5-delta2,4-dienoyl-CoA isomerase activity
Parent terms: is a intramolecular oxidoreductase activity, transposing C=C bonds
